# regulation of cell proliferation involved in imaginal disc-derived wing morphogenesis

Organism: Drosophila melanogaster
Source: Gene Ontology annotations
Aspect: biological process
Evidence codes: IMP mutant phenotype

Any process that modulates the frequency, rate, or extent of the multiplication or reproduction of cells, resulting in the expansion of a cell population that contributes to imaginal disc-derived wing morphogenesis.

Genes annotated directly (2):
- Smox (Smad on X): involved in, IMP PMID:23293296
- smp-30 (Senescence marker protein-30): involved in, IMP PMID:21393605

Identifier: GO:0090256
Parent terms: is a regulation of cell population proliferation; is a regulation of post-embryonic development; part of imaginal disc-derived wing morphogenesis
Regulates: regulates cell proliferation involved in imaginal disc-derived wing morphogenesis
